Disease: labyrinthitis
Species: Mus musculus
Database: Alliance of Genome Resources disease annotations
Description: An otitis interna which involves inflammation of the labyrinths.
Identifier: DOID:1468
Synonyms: labyrinthitides
Parent terms: is a otitis interna; is a Otitis
Evidence codes: IEA electronic annotation

Associated genes (1):
- Il10ra (interleukin 10 receptor, alpha): marker via orthology, IEA based on Il10ra (Rno)
